Organism: Bos taurus
Source: Gene Ontology annotations
Aspect: molecular function
Evidence codes: IEA electronic annotation

Genes annotated directly (1):
- IDS (iduronate 2-sulfatase): enables, IEA

GO term: iduronate-2-sulfatase activity
Catalysis of the hydrolysis of the 2-sulfate groups of the L-iduronate 2-sulfate units of dermatan sulfate, heparan sulfate and heparin.
Identifier: GO:0004423
Synonyms: iduronate-2-sulphatase activity
Parent terms: is a sulfuric ester hydrolase activity
